GO term: L-valine:2-oxoglutarate transaminase activity
Species: Macaca mulatta
Database: Gene Ontology annotations
Description: Catalysis of the reaction: L-valine + 2-oxoglutarate = 3-methyl-2-oxobutanoate + L-glutamate.
Identifier: GO:0052655
Synonyms: L-valine aminotransferase activity; L-valine-2-oxoglutarate transaminase activity
Parent terms: is a branched-chain-amino-acid:2-oxoglutarate transaminase activity
Aspect: molecular function
Evidence codes: IBA biological aspect of ancestor; IEA electronic annotation

Genes annotated directly (2):
- BCAT2 (branched chain amino acid transaminase 2): enables, IEA; IBA
- BCAT1 (branched chain amino acid transaminase 1): enables, IEA; IBA
